ZNF335 (Homo sapiens): relations recorded in MSigDB transcription factor motif sets

ZNF335 has its expression controlled by ATF2; ATF3; CREB1; CUX1; GATA2; GTF3A; JUN; REST; TFAP2A; TFAP2C; YY1.